# PD015061

Organism: Homo sapiens
Source: Probes & Drugs

Targets (10):
- ALDH1A1 (aldehyde dehydrogenase 1 family member A1): biochemical pActivity 4.4
- BLM (BLM RecQ like helicase): biochemical pActivity 6.9
- CHRM1 (cholinergic receptor muscarinic 1): biochemical pActivity 6.25
- CYP1A2 (cytochrome P450 family 1 subfamily A member 2): biochemical pActivity 6.2
- HPGD (15-hydroxyprostaglandin dehydrogenase): biochemical pActivity 4.5
- HSD17B10 (hydroxysteroid 17-beta dehydrogenase 10): biochemical pActivity 4.5
- KDM4E (lysine demethylase 4E): biochemical pActivity 4.6
- LMNA (lamin A/C): biochemical pActivity 5.05
- NFKB1 (nuclear factor kappa B subunit 1): biochemical pActivity 7.7
- PMP22 (peripheral myelin protein 22): biochemical pActivity 4.07
